Term: jejunum
Species: Homo sapiens
Database: TISSUES (Jensen lab), knowledge channel; confidence from 1 to 5
Description: The section of the small intestine that comprises the first two fifths beyond the duodenum and that is larger, thicker-walled, and more vascular and has more circular folds than the ileum.
Identifier: BTO:0000657
Parent terms: part of small intestine
Child terms with annotated genes: jejunal mucosa (1)
Aspect: BrendaTissueOBO

Genes annotated directly: confidence 4, UniProtKB-RC (10):
SLC29A1, AQP10, SLC2A5, POF1B, TACR2, MEP1A, SCN5A, FOLH1, MYO1A, CACNB2
